protein localization to postsynaptic membrane (GO:1903539)
Rattus norvegicus, miEAA, GO Annotations indirect mature

microRNAs (2):
rno-miR-132-3p, rno-miR-139-5p
